GO term: dynein complex binding
Species: Saccharomyces cerevisiae S288C
Database: Gene Ontology annotations
Description: Binding to a dynein complex, a protein complex that contains two or three dynein heavy chains and several light chains, and has microtubule motor activity.
Identifier: GO:0070840
Parent terms: is a protein-containing complex binding
Aspect: molecular function
Evidence codes: IDA direct assay; IEA electronic annotation

Genes annotated directly (2):
- PAC1 (Pac1p): enables, IEA
- SHE1 (She1p): enables, IDA PMID:23142046
